Organism: Homo sapiens
Source: Probes & Drugs

Targets (5):
- CYP1A2 (cytochrome P450 family 1 subfamily A member 2): biochemical pActivity 5.6
- CYP2C19 (cytochrome P450 family 2 subfamily C member 19): biochemical pActivity 4.85
- CYP2D6 (cytochrome P450 family 2 subfamily D member 6 (gene/pseudogene)): biochemical pActivity 6.25
- CYP3A4 (cytochrome P450 family 3 subfamily A member 4): biochemical pActivity 4.55
- MAPK1 (mitogen-activated protein kinase 1): biochemical pActivity 4.6

Compound: PD230686
